recognized
Homo sapiens, Harmonizome dataset GeneRIF Biological Term Annotations

Set type: biological term
Association: gene-biological term associations from literature-supported statements describing functions of genes
Measurement: association by literature curation

Genes (298):
ACE, ACRBP, ACTL6A, ADAM10, ADAMTS2, ADAR, ADRB2, AFG3L2, AHSG, ALB, ALK, AMFR, AMHR2, ANO1, ANXA5, APOA1, APOE, APP, ASS1, ATP1B3, ATR, B2M, BORA, BRCA1, BTN2A1,
C9orf72, CA9, CALCA, CASR, CCDC110, CCL26, CCR5, CD1A, CD1D, CD2, CD200, CD226, CD36, CD4, CD40LG, CD47, CD58, CD6, CDK1, CELF1, CENPO, CFTR, CGAS, CHGA, CHIA,
CIZ1, CLEC12A, CLEC4E, CLEC7A, COL1A1, COMT, COTL1, CPSF6, CRYAA, CRYAB, CRYGD, CRYGS, CTAG1B, CTAG2, CTCF, CTF1, CTLA4, CUBN, CXCL1, CXCL12, CXCL8, CXCR4, CYP1B1, DICER1, DLAT,
DMBT1, DNAJC2, DNMT3A, DNMT3L, DRD4, DSG1, DSG3, DST, ECT2, EFEMP2, EGFR, EGR2, EIF4G1, ELAVL1, EPAS1, EPB41L4B, EPOR, ERBB2, ERCC1, ERG, F7, F8, FASLG, FDPS, FGA,
FGB, FGG, FOXE3, FOXO3, FXYD5, FYN, GATA2, GGCT, GJB2, GLI3, GLRA1, GNPTAB, GSTP1, HGF, HIF1A, HLA-A, HLA-B, HLA-DPB1, HLA-DRB1, HOOK1, HOXD13, HSF1, HSPD1, HTT, IFNL3,
IGF1R, IGF2BP3, IL17A, IL3, ITGA5, ITGA9, ITGAV, ITGB1, ITGB3, ITGB5, ITGB6, ITPA, ITPR1, ITSN1, ITSN2, JAK2, KCNA1, KCNA2, KCNA6, KEL, KIR3DL1, KLRK1, KRAS, KRT8, LAMP3,
LDLR, LGALS3, LHX3, LMNA, LST1, LTA4H, LY6K, LY96, MAGEA3, MAGEA6, MAGEC2, MAP2, MAPT, MBP, MCL1, MDM2, MDM4, MET, MGAT5B, MIR200A, MIR200B, MIR200C, MLANA, MMP2, MMP3,
MOG, MR1P1, MSH2, MSH6, MSR1, MST1, MTRR, MUC1, MUC4, MYC, NEDD4, NEDD4L, NEDD8, NEIL2, NEK2, NES, NFKB1, NKX2-1, NLRP3, NPY4R, NR1I2, NRP1, NTMT1, NUCLEOLIN, NUDT21,
NUSAP1, OS9, PAX8, PCM1, PF4, PLAU, PLD2, PLK1, PLVAP, PMEL, POLR2A, PPY, PRL, PRTN3, PSCA, PSME3, PTGS2, PTPA, PTPN22, RAPGEF3, RET, RIGI, RNF123, RNF4, RNU1-4,
RPL10A, RPS2, S100A11, SATB1, SCN1A, SCO2, SELL, SELPLG, SEMA3F, SEMA4B, SERPINE1, SETX, SKP2, SLC15A2, SLC26A4, SLC2A1, SLC30A8, SLC45A3, SLC4A1, SLC6A6, SMARCAL1, SNAI1, SOD1, SORT1, SOST,
SOX2, SPAG9, SPAST, SPIN1, SPP1, SRSF1, SRSF4, STIM1, STK4, SULF1, SUPT7L, TARDBP, TBC1D4, TBX1, TDG, TF, TFPI, TG, TIMP1, TIMP2, TLR1, TLR2, TLR3, TLR4, TLR9,
TNF, TNFRSF13B, TNPO1, TP53, TP63, TPM2, TPMT, TPO, TRIM21, TSHR, TTK, TUBB3, UIMC1, USP7, VEGFA, VWF, XPA, XPC, XRN2, YTHDF2, YY1, ZNF333, ZNF395
